Organism: Candida albicans SC5314
Source: Gene Ontology annotations
Aspect: molecular function
Evidence codes: IBA biological aspect of ancestor; IEA electronic annotation

Genes annotated directly (1):
- CAALFM_C102740CA (uncharacterized protein): enables, IEA; IBA

GO term: protein-malonyllysine demalonylase activity
Catalysis of the reaction: N(6)-malonyl-L-lysyl-[protein] + NAD+ + H2O = 2''-O-malonyl-ADP-D-ribose + nicotinamide + L-lysyl-[protein].
Identifier: GO:0036054
Synonyms: peptidyl-malonyllysine demalonylase activity; protein lysine demalonylation activity; protein malonyl lysine demalonylation activity
Parent terms: is a hydrolase activity, acting on carbon-nitrogen (but not peptide) bonds, in linear amides; is a catalytic activity, acting on a protein
